Organism: Saccharomyces cerevisiae S288C
Source: Saccharomyces Genome Database phenotype annotations

Genes whose perturbation gives this phenotype (2):
- CHS3 (chitin synthase CHS3): null, classical genetics PMID:25382940
- MYO1 (myosin 1): null, classical genetics PMID:25382940

Phenotype: resistance to chemicals: decreased (diacetylmonoxime)
Parent terms: is a resistance to chemicals: decreased
